Gene set: Pancreatic PP cell - Pancreas
Species: Homo sapiens
Database: Enrichr library HuBMAP ASCTplusB augmented 2022
Set type: marker genes of a cell type
Resource: https://hubmapconsortium.github.io/ccf-asct-reporter/

Genes (104):
A1CF, ABCC8, ACTL6B, BEND5, BEX1, CACNA1B, CADPS, CASR, CDH22, CELF3, CELF4, CFC1, CHGA, CHL1, CHRNB2, CNTN4, CPLX2, CRYBA2, CTNND2, DLK1, DPP6, DUSP26, EDN3, ELAPOR1, ELAVL4,
ENPP2, F11, G6PC2, GAD2, GC, GCG, GDAP1L1, GJD2, GRIA2, GRIA4, HEPACAM2, HMGCLL1, INS, INSM1, KCNA5, KCNB2, KCNH6, KCNJ6, KCNK16, KCNMB2, LHFPL4, MAGEL2, MAPK4, MMRN1, MYO3A,
MYT1L, NEUROD1, NEXMIF, NKX2-2, NOL4, NPAS3, NPTX2, NRXN1, PAK3, PCDH17, PCSK1, PCSK2, PDZRN3, PEG3, PGR, PHYHIPL, PPP1R1A, PPY, PTPRN, PTPRT, RAB3C, RAI2, RCAN2, RFX6, RGS22,
RIMBP2, RUNX1T1, RXRG, SCG3, SCGN, SERTAD4BP, SEZ6L, SHISA6, SHISAL2B, SIM1, SLC30A8, SLC8A3, SNAP91, SST, SSTR3, ST18, ST8SIA3, STMN2, SYP, SYT4, TMEM132D, TMEM196, TMEM200A, TNR, TTR,
UBE2QL1, UCHL1, UCN3, UNC79
